serotonin-activated cation-selective channel complex
Gallus gallus, Gene Ontology annotations

A protein complex which is capable of serotonin-activated cation-selective channel activity. Mainly found in pre- and postsynaptic membranes of the brain and gastrointestinal tract. Depending on its location it transports Ca2+, Mg2+, Na+ or K+. It is always a pentamer, containing at least the 5HT3A subunit forming 5HT3A homopentamers or 5HT3A/B heteropentamers. In human, 5HT3A/C, A/D and A/E heteropentamers also exist.

Identifier: GO:1904602
Synonyms: 5-HT-3 receptor complex; 5-HT3 receptor complex; 5-hydroxytryptamine receptor 3 complex; 5HT3 receptor complex
Parent terms: is a cation channel complex; is a serotonin receptor complex; is a neurotransmitter receptor complex
Aspect: cellular component
Evidence codes: IBA biological aspect of ancestor; IEA electronic annotation

Genes annotated directly (1):
- HTR3A (5-hydroxytryptamine receptor 3A): part of, IBA; IEA
